EFAVIRENZ
Homo sapiens, DGIdb

Targets (19):
- NFE2L2 (NFE2 like bZIP transcription factor 2): DTC
- HTR2A (5-hydroxytryptamine receptor 2A): PharmGKB
- ABCC3 (ATP binding cassette subfamily C member 3): DTC
- AR (androgen receptor): DTC
- HNF4A (hepatocyte nuclear factor 4 alpha): PharmGKB
- HLA-DRB1 (major histocompatibility complex, class II, DR beta 1): PharmGKB
- IL10 (interleukin 10): PharmGKB
- NPSR1 (neuropeptide S receptor 1): DTC
- ABCC4 (ATP binding cassette subfamily C member 4 (PEL blood group)): PharmGKB
- CYP2C19 (cytochrome P450 family 2 subfamily C member 19): PharmGKB
- ABCG2 (ATP binding cassette subfamily G member 2 (JR blood group)): DTC, PharmGKB
- CYP2B6 (cytochrome P450 family 2 subfamily B member 6): FDA, NCI
- ABCB1 (ATP binding cassette subfamily B member 1): DTC
- CYP3A4 (cytochrome P450 family 3 subfamily A member 4): inhibitor; GuideToPharmacology, NCI
- ABCC1 (ATP binding cassette subfamily C member 1 (ABCC1 blood group)): DTC
- NAT2 (N-acetyltransferase 2): PharmGKB
- UGT1A1 (UDP glucuronosyltransferase family 1 member A1): PharmGKB
- ERVW-4 (endogenous retrovirus group W member 4): inhibitor; ChEMBL
- ABCC2 (ATP binding cassette subfamily C member 2): DTC, PharmGKB
